actin body
Candida albicans SC5314, Gene Ontology annotations

An amorphous cytoskeletal structure consisting of aggregated actin filaments and associated proteins (including fibrin and capping protein) in which there is little or no actin filament turnover. In yeast (S. pombe and S. cerevisiae) these are found only in quiescent cells and are thought to serve as a reserve store of actin.

Identifier: GO:0099079
Parent terms: is a cellular anatomical structure; part of actin cytoskeleton
Aspect: cellular component
Evidence codes: IEA electronic annotation

Genes annotated directly (3):
- ABP1 (Abp1p): located in, IEA
- CAALFM_C401950WA (F-actin-capping protein subunit beta): located in, IEA
- SAC6 (fimbrin): located in, IEA
